Organism: Danio rerio
Source: Alliance of Genome Resources disease annotations
Evidence codes: IEA electronic annotation

Associated genes (3):
- tmc8 (transmembrane channel-like 8): implicated via orthology, IEA based on TMC8 (Hsa)
- tmc6b (transmembrane channel-like 6b): implicated via orthology, IEA based on TMC6 (Hsa)
- cib1 (calcium and integrin binding 1 (calmyrin)): implicated via orthology, IEA based on CIB1 (Hsa)

Further genes annotated to more specific terms (1):
rhoh

Disease: epidermodysplasia verruciformis
A primary immunodeficiency disease that is characterized by increased susceptibility to infection with specific human papillomavirus (HPV) genotypes, usually beta-HPV strains, and to the oncogenic potential of some of them, mainly HPV5 and HPV8. Affected individuals develop disseminated flat wart-like and pityriasis versicolor-like cutaneous lesions in childhood or adolescence. Associated with a high risk of carcinoma and has symptom lesions on the body.
Identifier: DOID:13777
Synonyms: EV; Lewandowsky Lutz disease; Lewandowsky-Lutz syndrome; Lutz-Lewandowsky epidermodysplasia verruciformis
Parent terms: is a autosomal recessive disease; is a skin papilloma; is a primary immunodeficiency disease
Child terms with annotated genes: immunodeficiency 129 (1)
